autosomal recessive cutis laxa type IID
Rattus norvegicus, Rat Genome Database disease ontology annotations

An autosomal recessive cutis laxa type II classic type that is characterized by generalized skin wrinkling with sparse subcutaneous fat and dysmorphic progeroid facial featuret and that has material basis in homozygous mutation in the ATP6V1A gene on chromosome 3q13.

Identifier: DOID:0070129
Synonyms: ARCL2D; AUTOSOMAL RECESSIVE CUTIS LAXA TYPE 2D
Parent terms: is a autosomal recessive cutis laxa type II classic type
Evidence codes: ISO sequence orthology

Genes annotated directly (1):
- Atp6v1a (ATPase H+ transporting V1 subunit A): ISO from ClinVar; ISO from OMIM
